# Severe generalized junctional epidermolysis bullosa ORPHA:79404

Organism: Homo sapiens
Source: Enrichr library Orphanet Augmented 2021
Set type: genes associated with a disease
Resource: http://www.orphadata.org/

Genes (100):
- AC112229
- ADGRF4 (adhesion G protein-coupled receptor F4)
- AHNAK2 (AHNAK nucleoprotein 2)
- ALDH1A3 (aldehyde dehydrogenase 1 family member A3)
- AMOTL2 (angiomotin like 2)
- ARHGEF16 (Rho guanine nucleotide exchange factor 16)
- ARHGEF28 (Rho guanine nucleotide exchange factor 28)
- ARL14 (ARF like GTPase 14)
- B3GNT3 (UDP-GlcNAc:betaGal beta-1,3-N-acetylglucosaminyltransferase 3)
- BAIAP2L1 (BAR/IMD domain containing adaptor protein 2 like 1)
- BCAR3 (BCAR3 adaptor protein, NSP family member)
- BDKRB2 (bradykinin receptor B2)
- BTC (betacellulin)
- C19orf33 (chromosome 19 open reading frame 33)
- C6orf132 (chromosome 6 open reading frame 132)
- CARD10 (caspase recruitment domain family member 10)
- CAV1 (caveolin 1)
- CAV2 (caveolin 2)
- CBLC (Cbl proto-oncogene C)
- CDCP1 (CUB domain containing protein 1)
- CLDN1 (claudin 1)
- CLDN4 (claudin 4)
- COL12A1 (collagen type XII alpha 1 chain)
- COL17A1 (collagen type XVII alpha 1 chain)
- DSP (desmoplakin)
- EGFR (epidermal growth factor receptor)
- EHF (ETS homologous factor)
- EPHA2 (EPH receptor A2)
- ERRFI1 (ERBB receptor feedback inhibitor 1)
- F3 (coagulation factor III, tissue factor)
- FERMT1 (FERM domain containing kindlin 1)
- FGFBP1 (fibroblast growth factor binding protein 1)
- GJB2 (gap junction protein beta 2)
- GJB3 (gap junction protein beta 3)
- GJB4 (gap junction protein beta 4)
- GNG12 (G protein subunit gamma 12)
- GPR39 (G protein-coupled receptor 39)
- GPR87 (G protein-coupled receptor 87)
- GPRC5A (G protein-coupled receptor class C group 5 member A)
- GRB7 (growth factor receptor bound protein 7)
- IL22RA1 (interleukin 22 receptor subunit alpha 1)
- ITGA2 (integrin subunit alpha 2)
- ITGA3 (integrin subunit alpha 3)
- ITGB4 (integrin subunit beta 4)
- ITGB6 (integrin subunit beta 6)
- KIAA1217 (KIAA1217)
- KLF5 (KLF transcription factor 5)
- KRT15 (keratin 15)
- KRT16 (keratin 16)
- KRT17 (keratin 17)
- KRT19 (keratin 19)
- KRT6A (keratin 6A)
- KRT6B (keratin 6B)
- KRT7 (keratin 7)
- KRT8 (keratin 8)
- KRT80 (keratin 80)
- LAD1 (ladinin 1)
- LAMA3 (laminin subunit alpha 3)
- LAMB3 (laminin subunit beta 3)
- LAMC2 (laminin subunit gamma 2)
- LRIG3 (leucine rich repeats and immunoglobulin like domains 3)
- MAL2 (mal, T cell differentiation protein 2)
- MET (MET proto-oncogene, receptor tyrosine kinase)
- MISP (mitotic spindle positioning)
- MST1R (macrophage stimulating 1 receptor)
- MYOF (myoferlin)
- NTN4 (netrin 4)
- OSMR (oncostatin M receptor)
- PADI1 (peptidyl arginine deiminase 1)
- PERP (p53 apoptosis effector related to PMP22)
- PKP3 (plakophilin 3)
- PPIC (peptidylprolyl isomerase C)
- PSORS1C1 (psoriasis susceptibility 1 candidate 1)
- PTPRF (protein tyrosine phosphatase receptor type F)
- RAET1L (retinoic acid early transcript 1L)
- RHBDF1 (rhomboid 5 homolog 1)
- RHOD (ras homolog family member D)
- RIPK4 (receptor interacting serine/threonine kinase 4)
- RND3 (Rho family GTPase 3)
- S100A14 (S100 calcium binding protein A14)
- S100A16 (S100 calcium binding protein A16)
- S100A2 (S100 calcium binding protein A2)
- SACK1B (scaffolding CK1 anchoring protein B)
- SCEL (sciellin)
- SDC1 (syndecan 1)
- SDC4 (syndecan 4)
- SEMA3F (semaphorin 3F)
- SERPINB5 (serpin family B member 5)
- SFN (stratifin)
- SH2D4A (SH2 domain containing 4A)
- SH3RF2 (SH3 domain containing ring finger 2)
- SLC44A3 (solute carrier family 44 member 3)
- SRPX2 (sushi repeat containing protein X-linked 2)
- TACSTD2 (tumor associated calcium signal transducer 2)
- TINAGL1 (tubulointerstitial nephritis antigen like 1)
- TM4SF1 (transmembrane 4 L six family member 1)
- TMEM54 (transmembrane protein 54)
- TRIM29 (tripartite motif containing 29)
- TSPAN1 (tetraspanin 1)
- YAP1 (Yes1 associated transcriptional regulator)
